# HARMOL

Organism: Homo sapiens
Source: Probes & Drugs

Targets (17):
- TP53 (tumor protein p53): biochemical pActivity 4.6
- KDM4E (lysine demethylase 4E): biochemical pActivity 4.5
- CYP2C19 (cytochrome P450 family 2 subfamily C member 19): biochemical pActivity 4.6
- LMNA (lamin A/C): biochemical pActivity 8.1
- GLA (galactosidase alpha): biochemical pActivity 4.38
- DYRK2 (dual specificity tyrosine phosphorylation regulated kinase 2): biochemical pActivity 5.82
- POLB (DNA polymerase beta): biochemical pActivity 4.55
- LEF: biochemical pActivity 4.9
- CYP3A4 (cytochrome P450 family 3 subfamily A member 4): biochemical pActivity 4.4
- HASPIN (histone H3 associated protein kinase): biochemical pActivity 6.11
- CYP2D6 (cytochrome P450 family 2 subfamily D member 6 (gene/pseudogene)): biochemical pActivity 4.5
- HSD17B10 (hydroxysteroid 17-beta dehydrogenase 10): biochemical pActivity 4.5
- DYRK1A (dual specificity tyrosine phosphorylation regulated kinase 1A): biochemical pActivity 6.53
- KMT2A (lysine methyltransferase 2A): biochemical pActivity 5.05
- HPGD (15-hydroxyprostaglandin dehydrogenase): biochemical pActivity 4.45
- CYP2C9 (cytochrome P450 family 2 subfamily C member 9): biochemical pActivity 4.8
- ALDH1A1 (aldehyde dehydrogenase 1 family member A1): biochemical pActivity 4.5
